mitochondrial complex IV deficiency nuclear type 6
Rattus norvegicus, Rat Genome Database disease ontology annotations

A COX deficiency, infantile mitochondrial myopathy that has material basis in compound heterozygous mutation in the COX15 gene on chromosome 10q24.

Identifier: DOID:0080358
Synonyms: CEMCOX2; COX15-RELATED CONDITION; fatal infantile cardioencephalomyopathy due to cytochrome c oxidase deficiency 2; MC4DN6
Parent terms: is a COX deficiency, infantile mitochondrial myopathy; is a autosomal recessive disease
Evidence codes: ISO sequence orthology

Genes annotated directly (1):
- Cox15 (cytochrome c oxidase assembly factor COX15): ISO from OMIM; ISO from ClinVar PMID:12474143
